EPHB1 (EPH receptor B1)
Homo sapiens, KEA3, Cheng.PPI library

Content: binding partners compiled by Cheng and colleagues

Interacting proteins (14):
ACP1, CBL, DNMT3B, EFNA1, EFNA5, EFNB1, EFNB2, EPHB6, GRB10, GRB2, GRB7, JAG1, NCK1, PXN
